Organism: Macaca mulatta
Source: Gene Ontology annotations
Aspect: biological process
Evidence codes: IBA biological aspect of ancestor; IEA electronic annotation; ISS sequence or structural similarity

Genes annotated directly (5):
- GNAI2 (G protein subunit alpha i2): involved in, IEA; IBA
- GPR37L1 (G protein-coupled receptor 37 like 1): involved in, IEA; IBA
- MRGPRX2 (MAS related GPR family member X2): involved in, ISS
- OPRM1 (opioid receptor mu 1): involved in, ISS
- PSAP (prosaposin): involved in, IEA; IBA

Genes annotated directly: involved in, IBA (4):
GPR176, INSL3, LOC114675602, PALM

Genes annotated directly: involved in, IEA (38):
GRM8 ADGRG3 P2RY12 OPN4 HTR1B GABBR1 C5AR1 FPR2 PTGER4 OPRL1 ADRA2B ADGRG6 NMUR1 GNAO1 CASR GNAI3 NPY2R MCHR1 NMUR2 GPR35 SMO GNAI1 DRD4 PRKACA MRGPRD
AKAP12 C3AR1 OXER1 HTR1E AKAP5 CHRM2 HTR1D HCAR1 HRH4 MRGPRX1 OPN3 GABBR2 NPY1R

Genes annotated directly: involved in, IEA; ISS (5):
- ADRB3 (adrenoceptor beta 3)
- APLNR (apelin receptor)
- CXCR4 (C-X-C motif chemokine receptor 4)
- OXTR (oxytocin receptor)
- TAAR1 (trace amine associated receptor 1)

Genes annotated directly: involved in, IBA; IEA (4):
MTNR1A, GPR146, GPR37, PSAPL1

Further genes annotated to more specific terms (22):
- DRD2 (dopamine receptor D2)
- GRM1 (glutamate metabotropic receptor 1)
- HTR1A (5-hydroxytryptamine receptor 1A)
- ADRA2A (adrenoceptor alpha 2A)
- CHRM5 (cholinergic receptor muscarinic 5)
- GRM6 (glutamate metabotropic receptor 6)
- CHRM4 (cholinergic receptor muscarinic 4)
- HTR4 (5-hydroxytryptamine receptor 4)
- GRM7 (glutamate metabotropic receptor 7)
- HTR5A (5-hydroxytryptamine receptor 5A)
- GRM3 (glutamate metabotropic receptor 3)
- GRM5 (glutamate metabotropic receptor 5)
- HTR1F (5-hydroxytryptamine receptor 1F)
- ADRB2 (adrenoceptor beta 2)
- DRD3 (dopamine receptor D3)
- OPRK1 (opioid receptor kappa 1)
- HRH3 (histamine receptor H3)
- CHRM3 (cholinergic receptor muscarinic 3)
- GRM4 (glutamate metabotropic receptor 4)
- GRM2 (glutamate metabotropic receptor 2)
- FLNA (filamin A)
- ADRA2C (adrenoceptor alpha 2C)

GO term: adenylate cyclase-inhibiting G protein-coupled receptor signaling pathway
A G protein-coupled receptor signaling pathway in which the signal is transmitted via the inhibition of adenylyl cyclase activity and a subsequent decrease in the intracellular concentration of cyclic AMP (cAMP).
Identifier: GO:0007193
Synonyms: adenylate cyclase-inhibiting GPCR signaling pathway; G protein signaling, adenylate cyclase inhibiting pathway; G protein signaling, adenylyl cyclase inhibiting pathway; G protein signalling, adenylate cyclase inhibiting pathway; G protein signalling, adenylyl cyclase inhibiting pathway; G-protein signaling, adenylate cyclase inhibiting pathway
Parent terms: is a adenylate cyclase-modulating G protein-coupled receptor signaling pathway
Child terms with annotated genes: adenylate cyclase-inhibiting dopamine receptor signaling pathway (6); adenylate cyclase-inhibiting G protein-coupled glutamate receptor signaling pathway (8); adenylate cyclase-inhibiting G protein-coupled acetylcholine receptor signaling pathway (7); adenylate cyclase-inhibiting serotonin receptor signaling pathway (9); adenylate cyclase-inhibiting opioid receptor signaling pathway (1); adenylate cyclase-inhibiting adrenergic receptor signaling pathway (4)
